Organism: Bos taurus
Source: Gene Ontology annotations
Aspect: cellular component
Evidence codes: IBA biological aspect of ancestor; IEA electronic annotation

Genes annotated directly (1):
- IFTAP (intraflagellar transport associated protein): is active in, IBA | located in, IEA

Genes annotated directly: is active in, IEA (8):
- DRD5 (dopamine receptor D5)
- GALR3 (galanin receptor 3)
- IFT80 (intraflagellar transport 80)
- MCHR1 (melanin concentrating hormone receptor 1)
- NPFFR1 (neuropeptide FF receptor 1)
- SMO (smoothened, frizzled class receptor)
- SSTR3 (somatostatin receptor 3)
- TTLL4 (tubulin tyrosine ligase like 4)

Genes annotated directly: located in, IEA (5):
- DYNLL2 (dynein light chain LC8-type 2)
- PKHD1 (PKHD1 ciliary IPT domain containing fibrocystin/polyductin)
- ARL13A (ADP ribosylation factor like GTPase 13A)
- ARL13B (ADP ribosylation factor like GTPase 13B)
- TULP3 (TUB like protein 3)

Further genes annotated to more specific terms (91):
- ABCA4 (ATP binding cassette subfamily A member 4)
- ANK3 (ankyrin 3)
- ARL3 (ADP ribosylation factor like GTPase 3)
- ARR3 (arrestin 3)
- ATP1A4 (ATPase Na+/K+ transporting subunit alpha 4)
- ATP8A2 (ATPase, aminophospholipid transporter, class I, type 8A, member 2)
- BBS4 (Bardet-Biedl syndrome 4)
- CDC50A (cell division cycle 50 P4-ATPase accessory subunit A)
- CDHR1 (cadherin related family member 1)
- CEP250 (centrosomal protein 250)
- CEP290 (centrosomal protein 290)
- CERKL (ceramide kinase like)
- CETN2 (centrin 2)
- CETN3 (centrin 3)
- CFAP410 (cilia and flagella associated protein 410)
- CIB2 (calcium and integrin binding family member 2)
- CNGA1 (cyclic nucleotide gated channel subunit alpha 1)
- CNGA3 (cyclic nucleotide gated channel subunit alpha 3)
- CNGB1 (cyclic nucleotide gated channel subunit beta 1)
- CNGB3 (cyclic nucleotide gated channel subunit beta 3)
- CRB1 (crumbs cell polarity complex component 1)
- E1BDL0
- FAM161A (FAM161 centrosomal protein A)
- GNA11 (G protein subunit alpha 11)
- GNAT1 (G protein subunit alpha transducin 1)
- GNAT2 (G protein subunit alpha transducin 2)
- GNAT3 (G protein subunit alpha transducin 3)
- GNB1 (G protein subunit beta 1)
- GNGT1 (G protein subunit gamma transducin 1)
- GRK1 (G protein-coupled receptor kinase 1)
- GRK7 (G protein-coupled receptor kinase 7)
- GUCA1A (guanylate cyclase activator 1A)
- GUCA1B (guanylate cyclase activator 1B)
- GUCY2D (guanylate cyclase 2D, retinal)
- GUCY2F (guanylate cyclase 2F, retinal)
- HNF1A (HNF1 homeobox A)
- IFT140 (intraflagellar transport 140)
- IFT20 (intraflagellar transport 20)
- IFT52 (intraflagellar transport 52)
- IFT57 (intraflagellar transport 57)
- IMPG1 (interphotoreceptor matrix proteoglycan 1)
- IQCB1 (IQ motif containing B1)
- KIFAP3 (kinesin associated protein 3)
- LCA5 (lebercilin LCA5)
- LOC518612 (protocadherin beta-8)
- LYAR (Ly1 antibody reactive)
- MAGI2 (membrane associated guanylate kinase, WW and PDZ domain containing 2)
- MAP1A (microtubule associated protein 1A)
- MAP1B (microtubule associated protein 1B)
- MYO3B (myosin IIIB)
- MYO7A (myosin VIIA)
- MYRIP (myosin VIIA and Rab interacting protein)
- NPHP4 (nephrocystin 4)
- OCRL (OCRL inositol polyphosphate-5-phosphatase)
- OPN1LW (opsin 1, long wave sensitive)
- OPN1SW (opsin 1, short wave sensitive)
- PCARE
- PCDH15 (protocadherin related 15)
- PDC (phosducin)
- PDE6A (phosphodiesterase 6A)
- PDE6B (phosphodiesterase 6B)
- PDE6C (phosphodiesterase 6C)
- PDE6D (phosphodiesterase 6D)
- PDE6G (phosphodiesterase 6G)
- PDE6H (phosphodiesterase 6H)
- PEX6 (peroxisomal biogenesis factor 6)
- PRCD (photoreceptor disc component)
- PRKCA (protein kinase C alpha)
- PROM1 (prominin 1)
- PRPH2 (peripherin 2)
- RCVRN (recoverin)
- RD3 (RD3 regulator of GUCY2D)
- RDH14 (retinol dehydrogenase 14)
- RDH8 (retinol dehydrogenase 8)
- RGS9 (regulator of G protein signaling 9)
- RGS9BP (regulator of G protein signaling 9 binding protein)
- RHO (rhodopsin)
- RP1 (RP1 axonemal microtubule associated)
- RP1L1 (RP1 like 1)
- RPGR (retinitis pigmentosa GTPase regulator)
- RPGRIP1 (RPGR interacting protein 1)
- SAG (S-antigen visual arrestin)
- SLC24A4 (solute carrier family 24 member 4)
- STX3 (syntaxin 3)
- TBCC (tubulin folding cofactor C)
- TOPORS (TOP1 binding arginine/serine rich protein, E3 ubiquitin ligase)
- TSGA10IP (testis specific 10 interacting protein)
- USH1G (USH1 protein network component sans)
- USH2A (usherin)
- VCAN (versican)
- WDR19 (WD repeat domain 19)

GO term: 9+0 non-motile cilium
A non-motile cilium where the axoneme has a ring of nine outer microtubule doublets but no central microtubules (and is therefore called a 9+0 axoneme).
Identifier: GO:0097731
Synonyms: 9+0 immotile cilium; non-motile 9+0 cilium
Parent terms: is a non-motile cilium
Child terms with annotated genes: photoreceptor cell cilium (91)
